RUNX1 regulates transcription of genes involved in BCR signaling
Rattus norvegicus, Reactome, Enrichment Map gene sets

Identifier: R-RNO-8939245.1
Note: members projected from human orthologs

Genes (4):
Elf2, Runx1, Pax5, Cbfb
